Organism: Mus musculus
Source: MSigDB 2026.2.Mm, GO molecular function

Members (11):
Angptl3, Angptl4, Apoa5, Apob, Apoh, Clps, Faf2, Gpihbp1, Lrpap1, Plin3, Plin5

Set: GOMF_LIPASE_BINDING
lipase binding
Exact source: GO:0035473
